Organism: Homo sapiens
Source: Orphanet rare diseases and associated genes

Associated genes (1):
- TRPV4 (transient receptor potential cation channel subfamily V member 4): disease-causing germline mutation(s) (gain of function), PMID:18587396 PMID:24830047

Disease: Autosomal dominant brachyolmia
A relatively severe form of brachyolmia, a group of rare genetic skeletal disorders, characterized by short-trunked short stature, platyspondyly and kyphoscoliosis. Degenerative joint disease (osteoarthropathy) in the spine, large joints and interphalangeal joints becomes manifest in adulthood.
Identifier: ORPHA:93304
Parent terms: is a Brachyolmia; is a TRPV4-related bone disorder
